ZNF320 (zinc finger protein 320)
Homo sapiens, ChEA3 tissue library, fibroblast

Content: genes co-expressed with the factor in samples of this tissue

Co-expressed genes (300):
TRIM72, SUZ12P1, DPP6, SLC26A4, PPIL6, GPLD1, SFI1, CD3G, ZNF66, CFAP157, HIF3A, RHD, LMO3, CDKL1, LRRC4C, LLNLF-187D8.1, AC091493.1, STK31, TIPE1, RSRC1, CACNA1A, ZSWIM1, SLC25A48, HTATSF1P1, ZNF268,
EMX2, METTL16, USF1, C16orf54, ZNF397, RPS3AP46, SCUBE1, CACNA1D, MTHFD2P1, GPR35, CNR2, SLC29A4, AMER3, RAB12, RP11-451G4.2, MARVELD3, RP11-44M6.3, PGBD4, ZNF333, U2AF1L4, SULT1A1, ZNF891, MS4A2, NIFKP4, DNASE1,
BTBD7P1, LRRC37A, CD226, SIX3, ZNF578, RSKR, CELF5, LYPD4, RP11-503N18.5, HMGN1P14, GDPGP1, LIPH, PCDHB1, RP1-34L19.1, SPATA4, ERBB3, MPZL3, MOGAT3, CELF4, ZNF483, KCNMB1, MDGA2, PIGX, TRIM41, FBXL17,
ZNF414, ANKRD13D, PDE11A, XKR4, RBFOX3, EFR3B, ZNF652, GCM1, DAW1, DOK2, POU2F3, IL5RA, ADNP, ALG14, PCDH17, CACNA1E, LTB4R, AFMID, KLHL30, NPAS3, MIA2, STRIP2, MYH7B, SHROOM1, HOOK2,
DLX6, TNFRSF25, TRIML2, LGI1, FGF12, ZC2HC1C, RP5-994D16.11, SPATA17, SLITRK4, EYA1, ARID3A, SERAC1, ZNF527, TIMM50, CCNC, H2BC26, KXD1, PTAFR, BPNT1, HNRNPA1P54, GJD2, MS4A10, ANKS4B, PPM1N, ZNG1E,
CNKSR2, CCR4, ELAVL3, STAG2, KCNJ3, NEK5, ZDHHC15, AC000367.1, TTC39C, PEAK3, RP11-111M22.2, BCDIN3D, MIGA1, PER2, ZBTB20, SLC35F1, DAAM1, KCNJ15, MON1B, LANCL3, RREB1, ZNF280B, HINT3, AC083899.1, RRN3P3,
CEBPZOS, HOMER2, SP110, KHDRBS2, CTD-2062F14.2, ZNF506, ZBTB25, ABCD4, CEP152, PCDHGB6, FILIP1, KB-1980E6.2, FAM76A, RAB2B, GPALPP1, ARHGEF26, RP11-350G24.2, GPATCH2, RAD52, PTGIR, UBTFL11, RND2, DCLRE1C, OPRK1, TNIP3,
RP11-628J14.1, SHOX, DCUN1D3, MIX23, FAM124A, SYT12, UBTFL9, ANO5, ZYG11A, CCNDBP1, CICP27, KIAA1210, GRM3, HNRNPA1P40, HAUS5, ZNF200, FCGR2A, ZNF70, BTN3A2, PIAS2, PLD5, STARD9, FFAR2, GNPTAB, EMP2,
FMR1, SRGAP2B, MSX1, SRSF4, FAM184B, RGS9, EFCAB11, PRCP, HNF1B, FBXO48, RP11-334E6.2, SLC3A1, PPARA, RBM22P2, RP11-38O23.4, SCYL3, COMMD4, RP11-93O17.2, OR7E126P, C6orf132, AC074141.3, ZNF285, ITPRIPL1, ZNF546, AC002429.5,
DNMT3A, CCNL1, SCN2B, DOCK8, NOG, PCDH9, ELAPOR1, USP27X, TOX4, MMACHC, KLHL33, FOXP2, ITGAX, ICA1L, RP11-113I24.1, GPR83, KLLN, FAR2P1, SLC36A2, SKIDA1, VAMP2, MEIOC, SH2D3A, SDC3, MYO3B,
RP11-154D6.2, ACSF3, ZNF688, ZNF26, RNFT2, SAMD12, FGF8, RNF122, PDZD7, C9orf78, GPR85, FGF18, RP11-10O17.1, DCP1A, NOL4, RHOXF2B, CCDC180, TNFSF13B, CRPPA, SLITRK5, ZNF570, FOXB1, GCNT3, NOX4, ATP8A2,
MRPS23, INTS6, GPR157, CADPS, VRK3, HEPACAM, STXBP4, LILRA5, TCEANC, FAM234B, GFOD1, ASGR1, CHST6, PPIAL4G, SLC16A10, ZNF419, FUT2, DR1, RIPOR2, ZNF284, RPSAP48, RND1, CAMK2B, ABC7-42418200C9.1, GRIN2A
